regulation of translational initiation
Mus musculus, Gene Ontology annotations

Any process that modulates the frequency, rate or extent of translational initiation.

Identifier: GO:0006446
Parent terms: is a regulation of translation
Regulates: regulates translational initiation
Child terms with annotated genes: regulation of translational initiation by iron (2); regulation of eIF2 alpha phosphorylation by heme (3); regulation of translational initiation in response to stress (9); negative regulation of translational initiation (47); positive regulation of translational initiation (51); regulation of endoplasmic reticulum stress-induced eIF2 alpha phosphorylation (1); regulation of eIF2 alpha phosphorylation by dsRNA (1); negative regulation of endoplasmic reticulum stress-induced eIF2 alpha phosphorylation (2); regulation of cytoplasmic translational initiation (10); regulation of translational initiation by tRNA modification (1)
Aspect: biological process
Evidence codes: IBA biological aspect of ancestor; IC inferred by curator; IDA direct assay; IEA electronic annotation; IGI genetic interaction; IMP mutant phenotype; ISO sequence orthology; ISS sequence or structural similarity; NAS non-traceable author statement; TAS traceable author statement

Genes annotated directly (22):
- Ctif (CBP80/20-dependent translation initiation factor): involved in, ISS; IBA; ISO
- Eif2ak1 (eukaryotic translation initiation factor 2 alpha kinase 1): involved in, IBA; IEA
- Eif2ak2 (eukaryotic translation initiation factor 2-alpha kinase 2): involved in, IBA
- Eif2ak3 (eukaryotic translation initiation factor 2 alpha kinase 3): involved in, IMP (part of response to endoplasmic reticulum stress) PMID:14729979; IBA
- Eif2ak4 (eukaryotic translation initiation factor 2 alpha kinase 4): involved in, IGI with Eif2ak3 PMID:14729979; ISS PMID:10504407
- Eif2s1 (eukaryotic translation initiation factor 2, subunit 1 alpha): involved in, NAS PMID:32883864
- Eif2s2 (eukaryotic translation initiation factor 2 subunit 2 beta): involved in, NAS PMID:32883864
- Eif2s3x (eukaryotic translation initiation factor 2, subunit 3, structural gene X-linked): involved in, NAS PMID:32883864
- Eif2s3y (eukaryotic translation initiation factor 2, subunit 3, structural gene Y-linked): involved in, NAS PMID:32883864
- Eif3k (eukaryotic translation initiation factor 3, subunit K): involved in, IEA
- Eif4ebp1 (eukaryotic translation initiation factor 4E binding protein 1): acts upstream of or within, TAS PMID:7629182
- Eif4ebp2 (eukaryotic translation initiation factor 4E binding protein 2): acts upstream of or within, TAS PMID:8939971
- Eif4g1 (eukaryotic translation initiation factor 4, gamma 1): involved in, ISO
- Eif4g2 (eukaryotic translation initiation factor 4, gamma 2): involved in, IDA PMID:9030685; ISS; IEA; ISO
- Impact (impact, RWD domain protein): acts upstream of or within, IDA PMID:15937339 | involved in, IBA
- Mif4gd (MIF4G domain containing): involved in, IBA
- Mknk1 (MAP kinase-interacting serine/threonine kinase 1): involved in, ISO
- Mtor (mechanistic target of rapamycin kinase): acts upstream of or within, ISO
- Ncbp2 (nuclear cap binding protein subunit 2): involved in, ISS; IEA
- Paip1 (polyadenylate binding protein-interacting protein 1): involved in, IBA
- Ppp1r15a (protein phosphatase 1, regulatory subunit 15A): involved in, ISO
- Ppp1r15b (protein phosphatase 1, regulatory subunit 15B): acts upstream of or within, IC PMID:14638860

Genes annotated directly: involved in, IEA; ISO (5):
Eif1, Eif3b, Eif5, Eif5b, Metap2

Genes annotated directly: involved in, ISS; IEA; ISO (5):
Ncbp1, Bzw1, Klhl25, Alkbh1, Bzw2

Complexes and other annotated entities (2):
- Eukaryotic translation initiation factor 2 complex, Eif2s3x variant: involved in, NAS PMID:32883864
- Eukaryotic translation initiation factor 2 complex, Eif2s3y variant: involved in, NAS PMID:32883864

Further genes annotated to more specific terms (74):
Ago2, Akt1, Akt1s1, Akt2, Atxn3, Bank1, Bc1, Boll, Caprin1, Dazl, Ddx3x, Depdc5, Dhx29, Dnajc3, Eif2b1, Eif2b2, Eif2b3, Eif2b4, Eif2b5, Eif4e2, Eif4ebp3, Epha4, Fech, Fmr1, Gigyf1,
Gigyf2, Gpr155, Habp4, Hbb-b1, Hhex, Khdrbs1, Lamtor1, Larp1, Mettl3, Nck1, Nck2, Npm1, Nprl2, Ogt, Paip2, Paip2b, Pkp1, Pml, Prkaa1, Prkaa2, Prmt1, Prrc2b, Rara, Rbm4, Rheb,
Rnf152, Rpl13a, Rps6kb1, Rps6kb2, Rptor, Rraga, Rragc, Rxra, Samtor, Scrib, Sh3bgrl, Tbk1, Tmed2, Tnf, Tpr, Tsc2, Uhmk1, Usp4, Wdr24, Ythdf1, Ythdf2, Ythdf3, Ywhag, Zfp598
